microRNA set: Highly expressed in Fibroblast ventricular cardiac
Species: Mus musculus
Database: miEAA, Cellular miRNAome Highly expressed mature

microRNAs (11):
mmu-let-7c-5p, mmu-miR-21a-5p, mmu-miR-30a-5p, mmu-miR-100-5p, mmu-miR-127-3p, mmu-miR-26a-5p, mmu-miR-27a-3p, mmu-miR-143-3p, mmu-miR-181a-5p, mmu-miR-99b-5p, mmu-miR-22-3p
